collagen type XII trimer (GO:0005595)
Rattus norvegicus, miEAA, GO Annotations indirect mature

microRNAs (1):
- rno-miR-29b-3p
